Organism: Macaca mulatta
Source: Gene Ontology annotations
Aspect: biological process
Evidence codes: IEA electronic annotation

Genes annotated directly (1):
- SENP6 (SUMO specific peptidase 6): involved in, IEA

Further genes annotated to more specific terms (106):
A0A5F8ALB9 ABRAXAS2 ATXN3 BAP1 BRCC3 COPS2 COPS3 COPS4 COPS5 COPS6 COPS7A COPS7B COPS8 CYLD DESI1 G3BP1 GPS1 HINT1 JOSD1 JOSD2 LOC106996741 LOC114675428 LOC699342 MINDY3 MINDY4
MINDY4B OTUB1 OTUB2 OTUD1 OTUD3 OTUD4 OTUD5 OTUD6A OTUD6B OTUD7A OTUD7B OTULIN PSMD14 SENP1 SENP2 SENP3 SENP5 SENP7 SENP8 SHMT2 SPATA2 STAMBP STAMBPL1 TNFAIP3 UCHL3
UCHL5 USP1 USP10 USP11 USP12 USP13 USP14 USP15 USP16 USP18 USP19 USP2 USP20 USP21 USP22 USP24 USP25 USP26 USP27X USP28 USP29 USP3 USP30 USP31 USP32
USP33 USP34 USP35 USP36 USP37 USP38 USP39 USP4 USP40 USP42 USP43 USP44 USP45 USP46 USP47 USP48 USP49 USP5 USP50 USP51 USP53 USP54 USP7 USP8 USP9X
USP9Y USPL1 VCPIP1 YOD1 ZC3H12A ZRANB1

GO term: protein modification by small protein removal
A protein modification process in which one or more covalently attached groups of a small protein, such as ubiquitin or a ubiquitin-like protein, are removed from a target protein.
Identifier: GO:0070646
Parent terms: is a protein modification by small protein conjugation or removal
Child terms with annotated genes: protein deneddylation (11); protein deubiquitination (87); protein desumoylation (9)
